Organism: Homo sapiens
Source: Harmonizome dataset Reactome Pathways 2014
Set type: pathway

Genes (121):
- ABCC5 (ATP binding cassette subfamily C member 5)
- ACAN (aggrecan)
- AGRN (agrin)
- ARSB (arylsulfatase B)
- B3GALT6 (beta-1,3-galactosyltransferase 6)
- B3GAT1 (beta-1,3-glucuronyltransferase 1)
- B3GAT2 (beta-1,3-glucuronyltransferase 2)
- B3GAT3 (beta-1,3-glucuronyltransferase 3)
- B3GNT1
- B3GNT2 (UDP-GlcNAc:betaGal beta-1,3-N-acetylglucosaminyltransferase 2)
- B3GNT3 (UDP-GlcNAc:betaGal beta-1,3-N-acetylglucosaminyltransferase 3)
- B3GNT4 (UDP-GlcNAc:betaGal beta-1,3-N-acetylglucosaminyltransferase 4)
- B3GNT7 (UDP-GlcNAc:betaGal beta-1,3-N-acetylglucosaminyltransferase 7)
- B4GALT1 (beta-1,4-galactosyltransferase 1)
- B4GALT2 (beta-1,4-galactosyltransferase 2)
- B4GALT3 (beta-1,4-galactosyltransferase 3)
- B4GALT4 (beta-1,4-galactosyltransferase 4)
- B4GALT5 (beta-1,4-galactosyltransferase 5)
- B4GALT6 (beta-1,4-galactosyltransferase 6)
- B4GALT7 (beta-1,4-galactosyltransferase 7)
- BCAN (brevican)
- BGN (biglycan)
- CD44 (CD44 molecule (IN blood group))
- CHP1 (calcineurin like EF-hand protein 1)
- CHPF (chondroitin polymerizing factor)
- CHPF2 (chondroitin polymerizing factor 2)
- CHST1 (carbohydrate sulfotransferase 1)
- CHST11 (carbohydrate sulfotransferase 11)
- CHST12 (carbohydrate sulfotransferase 12)
- CHST13 (carbohydrate sulfotransferase 13)
- CHST14 (carbohydrate sulfotransferase 14)
- CHST15 (carbohydrate sulfotransferase 15)
- CHST2 (carbohydrate sulfotransferase 2)
- CHST3 (carbohydrate sulfotransferase 3)
- CHST5 (carbohydrate sulfotransferase 5)
- CHST6 (carbohydrate sulfotransferase 6)
- CHST7 (carbohydrate sulfotransferase 7)
- CHST9 (carbohydrate sulfotransferase 9)
- CHSY1 (chondroitin sulfate synthase 1)
- CHSY3 (chondroitin sulfate synthase 3)
- CSGALNACT1 (chondroitin sulfate N-acetylgalactosaminyltransferase 1)
- CSGALNACT2 (chondroitin sulfate N-acetylgalactosaminyltransferase 2)
- CSPG4 (chondroitin sulfate proteoglycan 4)
- CSPG5 (chondroitin sulfate proteoglycan 5)
- DCN (decorin)
- DSE (dermatan sulfate epimerase)
- DSEL (dermatan sulfate epimerase like)
- EXT1 (exostosin glycosyltransferase 1)
- EXT2 (exostosin glycosyltransferase 2)
- FMOD (fibromodulin)
- GLB1 (galactosidase beta 1)
- GLB1L (galactosidase beta 1 like)
- GLCE (glucuronic acid epimerase)
- GNS (glucosamine (N-acetyl)-6-sulfatase)
- GPC1 (glypican 1)
- GPC2 (glypican 2)
- GPC3 (glypican 3)
- GPC4 (glypican 4)
- GPC5 (glypican 5)
- GPC6 (glypican 6)
- GUSB (glucuronidase beta)
- GXYLT1 (glucoside xylosyltransferase 1)
- GXYLT2 (glucoside xylosyltransferase 2)
- HAS1 (hyaluronan synthase 1)
- HAS2 (hyaluronan synthase 2)
- HAS3 (hyaluronan synthase 3)
- HEXA (hexosaminidase subunit alpha)
- HEXB (hexosaminidase subunit beta)
- HMMR (hyaluronan mediated motility receptor)
- HPSE (heparanase)
- HPSE2 (heparanase 2 (inactive))
- HS2ST1 (heparan sulfate 2-O-sulfotransferase 1)
- HS3ST1 (heparan sulfate-glucosamine 3-sulfotransferase 1)
- HS3ST2 (heparan sulfate-glucosamine 3-sulfotransferase 2)
- HS3ST3A1 (heparan sulfate-glucosamine 3-sulfotransferase 3A1)
- HS3ST3B1 (heparan sulfate-glucosamine 3-sulfotransferase 3B1)
- HS3ST4 (heparan sulfate-glucosamine 3-sulfotransferase 4)
- HS3ST5 (heparan sulfate-glucosamine 3-sulfotransferase 5)
- HS3ST6 (heparan sulfate-glucosamine 3-sulfotransferase 6)
- HS6ST1 (heparan sulfate 6-O-sulfotransferase 1)
- HS6ST2 (heparan sulfate 6-O-sulfotransferase 2)
- HS6ST3 (heparan sulfate 6-O-sulfotransferase 3)
- HSPG2 (heparan sulfate proteoglycan 2)
- HYAL1 (hyaluronidase 1)
- HYAL2 (hyaluronidase 2)
- HYAL3 (hyaluronidase 3)
- IDS (iduronate 2-sulfatase)
- IDUA (alpha-L-iduronidase)
- KERA (keratocan)
- LUM (lumican)
- LYVE1 (lymphatic vessel endothelial hyaluronan receptor 1)
- NAGLU (N-acetyl-alpha-glucosaminidase)
- NCAN (neurocan)
- NDST1 (N-deacetylase and N-sulfotransferase 1)
- NDST2 (N-deacetylase and N-sulfotransferase 2)
- NDST3 (N-deacetylase and N-sulfotransferase 3)
- NDST4 (N-deacetylase and N-sulfotransferase 4)
- OGN (osteoglycin)
- OMD (osteomodulin)
- PAPSS1 (3'-phosphoadenosine 5'-phosphosulfate synthase 1)
- PAPSS2 (3'-phosphoadenosine 5'-phosphosulfate synthase 2)
- PRELP (proline and arginine rich end leucine rich repeat protein)
- SDC1 (syndecan 1)
- SDC2 (syndecan 2)
- SDC3 (syndecan 3)
- SDC4 (syndecan 4)
- SGSH (N-sulfoglucosamine sulfohydrolase)
- SLC26A1 (solute carrier family 26 member 1)
- SLC26A2 (solute carrier family 26 member 2)
- SLC35B2 (solute carrier family 35 member B2)
- SLC35B3 (solute carrier family 35 member B3)
- SLC35D2 (solute carrier family 35 member D2)
- SLC9A1 (solute carrier family 9 member A1)
- ST3GAL1 (ST3 beta-galactoside alpha-2,3-sialyltransferase 1)
- ST3GAL2 (ST3 beta-galactoside alpha-2,3-sialyltransferase 2)
- ST3GAL3 (ST3 beta-galactoside alpha-2,3-sialyltransferase 3)
- ST3GAL4 (ST3 beta-galactoside alpha-2,3-sialyltransferase 4)
- ST3GAL6 (ST3 beta-galactoside alpha-2,3-sialyltransferase 6)
- STAB2 (stabilin 2)
- UST (uronyl 2-sulfotransferase)
- VCAN (versican)

Gene list: MPS IV - Morquio syndrome A
